# zona pellucida receptor complex

Organism: Gallus gallus
Source: Gene Ontology annotations
Aspect: cellular component
Evidence codes: IBA biological aspect of ancestor; IEA electronic annotation

A multisubunit complex comprising the chaperonin-containing T-complex and several other components involved in mediating sperm-oocyte Interaction.

Genes annotated directly (5):
- CCT2 (chaperonin containing TCP1 subunit 2): part of, IEA
- CCT8 (chaperonin containing TCP1 subunit 8): part of, IEA
- LOC425470 (zona pellucida-binding protein 2-like): part of, IBA
- ZPBP1 (zona pellucida binding protein 1): part of, IBA
- ZPBP2 (zona pellucida binding protein 2): part of, IBA; IEA

Identifier: GO:0002199
Parent terms: is a protein-containing complex
